Organism: Homo sapiens
Source: Enrichr library Jensen DISEASES
Set type: genes associated with a disease
Resource: http://diseases.jensenlab.org/

Genes (25):
- MEN1 (menin 1)
- JUND (JunD proto-oncogene, AP-1 transcription factor subunit)
- PPP2R5B (protein phosphatase 2 regulatory subunit B'beta)
- DNAJC4 (DnaJ heat shock protein family (Hsp40) member C4)
- PPY (pancreatic polypeptide)
- SF1 (splicing factor 1)
- AIP (AHR interacting HSP90 co-chaperone)
- CDKN2C (cyclin dependent kinase inhibitor 2C)
- GAST (gastrin)
- CDC73 (cell division cycle 73)
- GCG (glucagon)
- CDC42BPG (CDC42 binding protein kinase gamma)
- RET (ret proto-oncogene)
- SST (somatostatin)
- PTH (parathyroid hormone)
- PLCB3 (phospholipase C beta 3)
- CHGA (chromogranin A)
- GNAS (GNAS complex locus)
- RBBP5 (RB binding protein 5, histone lysine methyltransferase complex subunit)
- PYGM (glycogen phosphorylase, muscle associated)
- CASR (calcium sensing receptor)
- PRKAR1A (protein kinase cAMP-dependent type I regulatory subunit alpha)
- PRL (prolactin)
- SCT (secretin)
- ZFPL1 (zinc finger protein like 1)

Gene list: Multiple endocrine neoplasia type 1
